Hypohidrotic ectodermal dysplasia with immunodeficiency
Homo sapiens, Orphanet rare diseases and associated genes

A rare ectodermal dysplasia syndrome characterized by signs of ectodermal dysplasia (sparse hair, abnormal or missing teeth, decrease or absent sudation), typical facial features (protruding forehead, wrinkles under the eyes, characteristic periorbital hyperpigmentation), and immunodeficiency.

Identifier: ORPHA:98813
Parent terms: is a Ectodermal dysplasia syndrome; is a Rare immune disease with inflammatory bowel disease; is a Congenital alacrima; is a Syndrome with combined immunodeficiency; is a Rare disease with odontological manifestation; is a Rare disorder potentially indicated for hematopoietic stem cell transplant

Associated genes (2):
- NFKBIA (NFKB inhibitor alpha): disease-causing germline mutation(s), PMID:18412279
- IKBKG (inhibitor of nuclear factor kappa B kinase regulatory subunit gamma): disease-causing germline mutation(s)
